SUPT5H (SPT5 homolog, DSIF elongation factor subunit)
Homo sapiens, TransmiR v3, ChIP-seq

Level 1: binding at a predicted promoter (271):
hsa-let-7a-2, hsa-let-7a-3, hsa-let-7b, hsa-let-7e, hsa-mir-100, hsa-mir-10392, hsa-mir-10393, hsa-mir-10394, hsa-mir-10395, hsa-mir-10396a, hsa-mir-10396b, hsa-mir-10397, hsa-mir-10398, hsa-mir-10399, hsa-mir-10400, hsa-mir-10401, hsa-mir-10522, hsa-mir-10523, hsa-mir-10525, hsa-mir-10526, hsa-mir-11401, hsa-mir-1179, hsa-mir-1184-1, hsa-mir-1184-2, hsa-mir-1184-3,
hsa-mir-1205, hsa-mir-1206, hsa-mir-1207, hsa-mir-12114, hsa-mir-12115, hsa-mir-12119, hsa-mir-12120, hsa-mir-12121, hsa-mir-12122, hsa-mir-12124, hsa-mir-12127, hsa-mir-12128, hsa-mir-12129, hsa-mir-12130, hsa-mir-12132, hsa-mir-12133, hsa-mir-12135, hsa-mir-12136, hsa-mir-1225, hsa-mir-1234, hsa-mir-1247, hsa-mir-125a, hsa-mir-125b-1, hsa-mir-1271, hsa-mir-128-2,
hsa-mir-1285-2, hsa-mir-1302-10, hsa-mir-1302-2, hsa-mir-1302-3, hsa-mir-1302-9, hsa-mir-132, hsa-mir-146b, hsa-mir-153-1, hsa-mir-1538, hsa-mir-181c, hsa-mir-181d, hsa-mir-1843, hsa-mir-190a, hsa-mir-195, hsa-mir-196b, hsa-mir-197, hsa-mir-1972-1, hsa-mir-1972-2, hsa-mir-203b, hsa-mir-2115, hsa-mir-2117, hsa-mir-212, hsa-mir-219a-1, hsa-mir-26a-1, hsa-mir-3059,
hsa-mir-3124, hsa-mir-3132, hsa-mir-3143, hsa-mir-3150b, hsa-mir-3159, hsa-mir-3166, hsa-mir-3174, hsa-mir-3178, hsa-mir-3180-1, hsa-mir-3180-2, hsa-mir-3180-3, hsa-mir-3180-4, hsa-mir-3180-5, hsa-mir-3184, hsa-mir-3185, hsa-mir-3188, hsa-mir-3190, hsa-mir-3195, hsa-mir-3196, hsa-mir-3197, hsa-mir-3199-1, hsa-mir-3202-2, hsa-mir-320b-1, hsa-mir-335, hsa-mir-34a,
hsa-mir-3619, hsa-mir-3622a, hsa-mir-3648-1, hsa-mir-3648-2, hsa-mir-3649, hsa-mir-3661, hsa-mir-3664, hsa-mir-3665, hsa-mir-3666, hsa-mir-3678, hsa-mir-3688-2, hsa-mir-3714, hsa-mir-378i, hsa-mir-3908, hsa-mir-3913-1, hsa-mir-3913-2, hsa-mir-3915, hsa-mir-3919, hsa-mir-3921, hsa-mir-3927, hsa-mir-3928, hsa-mir-4256, hsa-mir-4277, hsa-mir-4298, hsa-mir-4304,
hsa-mir-4309, hsa-mir-4322, hsa-mir-4323, hsa-mir-4425, hsa-mir-4429, hsa-mir-4437, hsa-mir-4439, hsa-mir-4442, hsa-mir-4464, hsa-mir-4466, hsa-mir-4486, hsa-mir-4487, hsa-mir-4492, hsa-mir-449a, hsa-mir-449b, hsa-mir-449c, hsa-mir-4503, hsa-mir-4505, hsa-mir-4508, hsa-mir-4513, hsa-mir-4514, hsa-mir-4516, hsa-mir-451b, hsa-mir-4520-2, hsa-mir-4521,
hsa-mir-4526, hsa-mir-4530, hsa-mir-4536-1, hsa-mir-4536-2, hsa-mir-4638, hsa-mir-4645, hsa-mir-4660, hsa-mir-4665, hsa-mir-4667, hsa-mir-4671, hsa-mir-4674, hsa-mir-4678, hsa-mir-4683, hsa-mir-4692, hsa-mir-4697, hsa-mir-4710, hsa-mir-4712, hsa-mir-4713, hsa-mir-4714, hsa-mir-4716, hsa-mir-4726, hsa-mir-4734, hsa-mir-4736, hsa-mir-4737, hsa-mir-4740,
hsa-mir-4746, hsa-mir-4754, hsa-mir-4757, hsa-mir-4763, hsa-mir-4767, hsa-mir-4768, hsa-mir-4783, hsa-mir-4793, hsa-mir-4794, hsa-mir-4802, hsa-mir-497, hsa-mir-5002, hsa-mir-5004, hsa-mir-5087, hsa-mir-5093, hsa-mir-5188, hsa-mir-5190, hsa-mir-5191, hsa-mir-5195, hsa-mir-548a-2, hsa-mir-548ae-1, hsa-mir-548ak, hsa-mir-548f-3, hsa-mir-548f-5, hsa-mir-548o,
hsa-mir-548v, hsa-mir-548z, hsa-mir-5580, hsa-mir-563, hsa-mir-568, hsa-mir-5684, hsa-mir-5688, hsa-mir-5692c-2, hsa-mir-5693, hsa-mir-5696, hsa-mir-5698, hsa-mir-570, hsa-mir-5703, hsa-mir-5787, hsa-mir-584, hsa-mir-596, hsa-mir-603, hsa-mir-604, hsa-mir-606, hsa-mir-6073, hsa-mir-6077, hsa-mir-6080, hsa-mir-6083, hsa-mir-6089-1, hsa-mir-6090,
hsa-mir-6129, hsa-mir-6131, hsa-mir-639, hsa-mir-651, hsa-mir-6511a-2, hsa-mir-6529, hsa-mir-661, hsa-mir-670, hsa-mir-6716, hsa-mir-6720, hsa-mir-6724-1, hsa-mir-6724-2, hsa-mir-6724-3, hsa-mir-6724-4, hsa-mir-6730, hsa-mir-6757, hsa-mir-6770-2, hsa-mir-6782, hsa-mir-6788, hsa-mir-6859-2, hsa-mir-6880, hsa-mir-7-2, hsa-mir-7-3, hsa-mir-7112, hsa-mir-7155,
hsa-mir-7159, hsa-mir-718, hsa-mir-7845, hsa-mir-7846, hsa-mir-7848, hsa-mir-7978, hsa-mir-8076, hsa-mir-8078, hsa-mir-8083, hsa-mir-8089, hsa-mir-874, hsa-mir-9-1, hsa-mir-9-2, hsa-mir-938, hsa-mir-9718, hsa-mir-9851, hsa-mir-9898, hsa-mir-9899, hsa-mir-9903, hsa-mir-9986, hsa-mir-99b

Level 2: binding at a promoter supported by high-throughput data (893):
hsa-let-7a-1 hsa-let-7c hsa-let-7d hsa-let-7f-1 hsa-let-7f-2 hsa-let-7g hsa-let-7i hsa-mir-101-1 hsa-mir-101-2 hsa-mir-103a-1 hsa-mir-103a-2 hsa-mir-106b hsa-mir-107 hsa-mir-10a hsa-mir-10b hsa-mir-1178 hsa-mir-1180 hsa-mir-1181 hsa-mir-1182 hsa-mir-1183 hsa-mir-1199 hsa-mir-1200 hsa-mir-1203 hsa-mir-1204 hsa-mir-1224
hsa-mir-1226 hsa-mir-1227 hsa-mir-1228 hsa-mir-1229 hsa-mir-1231 hsa-mir-1233-1 hsa-mir-1233-2 hsa-mir-1236 hsa-mir-1237 hsa-mir-1238 hsa-mir-1243 hsa-mir-1244-1 hsa-mir-1248 hsa-mir-1249 hsa-mir-1252 hsa-mir-1254-1 hsa-mir-1255a hsa-mir-1255b-2 hsa-mir-1256 hsa-mir-1258 hsa-mir-125b-2 hsa-mir-126 hsa-mir-1262 hsa-mir-1266 hsa-mir-1268b
hsa-mir-1273c hsa-mir-1273d hsa-mir-1273f hsa-mir-1273g hsa-mir-1273h hsa-mir-1276 hsa-mir-1277 hsa-mir-1278 hsa-mir-128-1 hsa-mir-1281 hsa-mir-1284 hsa-mir-1285-1 hsa-mir-1286 hsa-mir-1287 hsa-mir-1288 hsa-mir-1289-1 hsa-mir-129-2 hsa-mir-1290 hsa-mir-1291 hsa-mir-1292 hsa-mir-1293 hsa-mir-1294 hsa-mir-1296 hsa-mir-1301 hsa-mir-1302-11
hsa-mir-1302-4 hsa-mir-1303 hsa-mir-1304 hsa-mir-1305 hsa-mir-1306 hsa-mir-1307 hsa-mir-130a hsa-mir-130b hsa-mir-1322 hsa-mir-1343 hsa-mir-135b hsa-mir-140 hsa-mir-141 hsa-mir-142 hsa-mir-144 hsa-mir-1469 hsa-mir-148a hsa-mir-148b hsa-mir-149 hsa-mir-150 hsa-mir-151a hsa-mir-1537 hsa-mir-1539 hsa-mir-155 hsa-mir-15a
hsa-mir-15b hsa-mir-16-1 hsa-mir-16-2 hsa-mir-17 hsa-mir-181a-1 hsa-mir-181a-2 hsa-mir-181b-1 hsa-mir-181b-2 hsa-mir-182 hsa-mir-1825 hsa-mir-183 hsa-mir-185 hsa-mir-186 hsa-mir-188 hsa-mir-18a hsa-mir-1908 hsa-mir-1909 hsa-mir-191 hsa-mir-1910 hsa-mir-1913 hsa-mir-1914 hsa-mir-1915 hsa-mir-193a hsa-mir-193b hsa-mir-196a-1
hsa-mir-196a-2 hsa-mir-1976 hsa-mir-198 hsa-mir-199a-2 hsa-mir-19a hsa-mir-19b-1 hsa-mir-200a hsa-mir-200b hsa-mir-200c hsa-mir-203a hsa-mir-20a hsa-mir-21 hsa-mir-210 hsa-mir-2110 hsa-mir-2116 hsa-mir-214 hsa-mir-218-1 hsa-mir-22 hsa-mir-221 hsa-mir-222 hsa-mir-224 hsa-mir-2276 hsa-mir-2277 hsa-mir-2278 hsa-mir-2355
hsa-mir-23a hsa-mir-23b hsa-mir-24-1 hsa-mir-24-2 hsa-mir-2467 hsa-mir-25 hsa-mir-26a-2 hsa-mir-26b hsa-mir-27a hsa-mir-27b hsa-mir-28 hsa-mir-2861 hsa-mir-2909 hsa-mir-296 hsa-mir-298 hsa-mir-29b-2 hsa-mir-29c hsa-mir-301a hsa-mir-301b hsa-mir-3064 hsa-mir-30a hsa-mir-30b hsa-mir-30c-1 hsa-mir-30c-2 hsa-mir-30d
hsa-mir-30e hsa-mir-31 hsa-mir-3115 hsa-mir-3116-1 hsa-mir-3120 hsa-mir-3121 hsa-mir-3122 hsa-mir-3125 hsa-mir-3126 hsa-mir-3127 hsa-mir-3128 hsa-mir-3129 hsa-mir-3130-2 hsa-mir-3133 hsa-mir-3134 hsa-mir-3135a hsa-mir-3136 hsa-mir-3137 hsa-mir-3138 hsa-mir-3139 hsa-mir-3140 hsa-mir-3144 hsa-mir-3146 hsa-mir-3150a hsa-mir-3153
hsa-mir-3155a hsa-mir-3157 hsa-mir-3158-1 hsa-mir-3160-1 hsa-mir-3161 hsa-mir-3162 hsa-mir-3163 hsa-mir-3164 hsa-mir-3165 hsa-mir-3170 hsa-mir-3173 hsa-mir-3175 hsa-mir-3176 hsa-mir-3177 hsa-mir-3179-1 hsa-mir-3179-4 hsa-mir-3181 hsa-mir-3182 hsa-mir-3183 hsa-mir-3189 hsa-mir-3191 hsa-mir-3192 hsa-mir-3193 hsa-mir-3194 hsa-mir-3198-1
hsa-mir-3198-2 hsa-mir-3199-2 hsa-mir-32 hsa-mir-3200 hsa-mir-3202-1 hsa-mir-320a hsa-mir-320b-2 hsa-mir-320e hsa-mir-324 hsa-mir-326 hsa-mir-330 hsa-mir-339 hsa-mir-33a hsa-mir-33b hsa-mir-340 hsa-mir-342 hsa-mir-345 hsa-mir-346 hsa-mir-3605 hsa-mir-3607 hsa-mir-3609 hsa-mir-361 hsa-mir-3610 hsa-mir-3611 hsa-mir-3613
hsa-mir-3614 hsa-mir-3615 hsa-mir-3618 hsa-mir-362 hsa-mir-3620 hsa-mir-3621 hsa-mir-3646 hsa-mir-3650 hsa-mir-3651 hsa-mir-3652 hsa-mir-3653 hsa-mir-3654 hsa-mir-3655 hsa-mir-3656 hsa-mir-3657 hsa-mir-3658 hsa-mir-365a hsa-mir-365b hsa-mir-3662 hsa-mir-3667 hsa-mir-3671 hsa-mir-3677 hsa-mir-3679 hsa-mir-3680-1 hsa-mir-3680-2
hsa-mir-3684 hsa-mir-3690-1 hsa-mir-3691 hsa-mir-3692 hsa-mir-374a hsa-mir-374b hsa-mir-375 hsa-mir-378a hsa-mir-378d-2 hsa-mir-378e hsa-mir-378g hsa-mir-378j hsa-mir-3909 hsa-mir-3910-2 hsa-mir-3912 hsa-mir-3916 hsa-mir-3917 hsa-mir-3922 hsa-mir-3926-1 hsa-mir-3935 hsa-mir-3936 hsa-mir-3939 hsa-mir-3940 hsa-mir-3941 hsa-mir-3942
hsa-mir-3944 hsa-mir-3960 hsa-mir-3973 hsa-mir-3975 hsa-mir-3978 hsa-mir-421 hsa-mir-423 hsa-mir-424 hsa-mir-425 hsa-mir-4257 hsa-mir-4258 hsa-mir-4259 hsa-mir-4260 hsa-mir-4263 hsa-mir-4285 hsa-mir-429 hsa-mir-4292 hsa-mir-4295 hsa-mir-4296 hsa-mir-4297 hsa-mir-4306 hsa-mir-4308 hsa-mir-4312 hsa-mir-4315-1 hsa-mir-4315-2
hsa-mir-4320 hsa-mir-4326 hsa-mir-4420 hsa-mir-4421 hsa-mir-4422 hsa-mir-4424 hsa-mir-4427 hsa-mir-4434 hsa-mir-4435-1 hsa-mir-4435-2 hsa-mir-4436b-1 hsa-mir-4438 hsa-mir-4440 hsa-mir-4441 hsa-mir-4444-1 hsa-mir-4446 hsa-mir-4448 hsa-mir-4449 hsa-mir-4451 hsa-mir-4452 hsa-mir-4453 hsa-mir-4457 hsa-mir-4458 hsa-mir-4459 hsa-mir-4467
hsa-mir-4469 hsa-mir-4470 hsa-mir-4473 hsa-mir-4474 hsa-mir-4479 hsa-mir-4480 hsa-mir-4482 hsa-mir-4485 hsa-mir-4489 hsa-mir-4496 hsa-mir-4498 hsa-mir-4499 hsa-mir-4500 hsa-mir-4504 hsa-mir-450a-1 hsa-mir-450a-2 hsa-mir-450b hsa-mir-4511 hsa-mir-4512 hsa-mir-4515 hsa-mir-4517 hsa-mir-4518 hsa-mir-4519 hsa-mir-451a hsa-mir-452
hsa-mir-4520-1 hsa-mir-4522 hsa-mir-4523 hsa-mir-4525 hsa-mir-4533 hsa-mir-4534 hsa-mir-454 hsa-mir-455 hsa-mir-4632 hsa-mir-4633 hsa-mir-4634 hsa-mir-4635 hsa-mir-4636 hsa-mir-4637 hsa-mir-4639 hsa-mir-4640 hsa-mir-4641 hsa-mir-4642 hsa-mir-4644 hsa-mir-4646 hsa-mir-4647 hsa-mir-4648 hsa-mir-4651 hsa-mir-4653 hsa-mir-4654
hsa-mir-4655 hsa-mir-4657 hsa-mir-4658 hsa-mir-4659a hsa-mir-4663 hsa-mir-4664 hsa-mir-4666a hsa-mir-4668 hsa-mir-4669 hsa-mir-4672 hsa-mir-4673 hsa-mir-4676 hsa-mir-4677 hsa-mir-4680 hsa-mir-4681 hsa-mir-4684 hsa-mir-4685 hsa-mir-4687 hsa-mir-4688 hsa-mir-4690 hsa-mir-4691 hsa-mir-4695 hsa-mir-4700 hsa-mir-4701 hsa-mir-4706
hsa-mir-4707 hsa-mir-4709 hsa-mir-4720 hsa-mir-4721 hsa-mir-4722 hsa-mir-4723 hsa-mir-4724 hsa-mir-4725 hsa-mir-4727 hsa-mir-4728 hsa-mir-4729 hsa-mir-4730 hsa-mir-4731 hsa-mir-4732 hsa-mir-4733 hsa-mir-4738 hsa-mir-4741 hsa-mir-4742 hsa-mir-4744 hsa-mir-4745 hsa-mir-4747 hsa-mir-4748 hsa-mir-4749 hsa-mir-4750 hsa-mir-4751
hsa-mir-4753 hsa-mir-4755 hsa-mir-4758 hsa-mir-4761 hsa-mir-4762 hsa-mir-4764 hsa-mir-4765 hsa-mir-4766 hsa-mir-4769 hsa-mir-4771-2 hsa-mir-4774 hsa-mir-4775 hsa-mir-4777 hsa-mir-4779 hsa-mir-4781 hsa-mir-4782 hsa-mir-4784 hsa-mir-4785 hsa-mir-4786 hsa-mir-4787 hsa-mir-4795 hsa-mir-4796 hsa-mir-4797 hsa-mir-4799 hsa-mir-4800
hsa-mir-4803 hsa-mir-4804 hsa-mir-484 hsa-mir-486-1 hsa-mir-491 hsa-mir-4999 hsa-mir-499a hsa-mir-5000 hsa-mir-5001 hsa-mir-5003 hsa-mir-5006 hsa-mir-5008 hsa-mir-5009 hsa-mir-500a hsa-mir-500b hsa-mir-501 hsa-mir-5010 hsa-mir-502 hsa-mir-503 hsa-mir-5047 hsa-mir-505 hsa-mir-5088 hsa-mir-5089 hsa-mir-5090 hsa-mir-5091
hsa-mir-5092 hsa-mir-5094 hsa-mir-5095 hsa-mir-5096 hsa-mir-5187 hsa-mir-5189 hsa-mir-5192 hsa-mir-5193 hsa-mir-5194 hsa-mir-5196 hsa-mir-532 hsa-mir-542 hsa-mir-544b hsa-mir-545 hsa-mir-548a-3 hsa-mir-548aa-2 hsa-mir-548ac hsa-mir-548ag-2 hsa-mir-548al hsa-mir-548am hsa-mir-548an hsa-mir-548aq hsa-mir-548ar hsa-mir-548at hsa-mir-548au
hsa-mir-548aw hsa-mir-548bb hsa-mir-548c hsa-mir-548d-1 hsa-mir-548e hsa-mir-548j hsa-mir-548k hsa-mir-548l hsa-mir-548n hsa-mir-548o-2 hsa-mir-548p hsa-mir-548s hsa-mir-548t hsa-mir-548u hsa-mir-548y hsa-mir-550a-1 hsa-mir-550a-2 hsa-mir-550a-3 hsa-mir-551a hsa-mir-551b hsa-mir-553 hsa-mir-554 hsa-mir-555 hsa-mir-556 hsa-mir-5572
hsa-mir-558 hsa-mir-5581 hsa-mir-5582 hsa-mir-5583-2 hsa-mir-5584 hsa-mir-5585 hsa-mir-5587 hsa-mir-5588 hsa-mir-559 hsa-mir-561 hsa-mir-562 hsa-mir-564 hsa-mir-566 hsa-mir-567 hsa-mir-5687 hsa-mir-569 hsa-mir-5690 hsa-mir-5695 hsa-mir-5697 hsa-mir-5702 hsa-mir-5706 hsa-mir-571 hsa-mir-574 hsa-mir-575 hsa-mir-576
hsa-mir-577 hsa-mir-578 hsa-mir-579 hsa-mir-580 hsa-mir-581 hsa-mir-582 hsa-mir-583 hsa-mir-586 hsa-mir-588 hsa-mir-589 hsa-mir-590 hsa-mir-591 hsa-mir-593 hsa-mir-597 hsa-mir-598 hsa-mir-600 hsa-mir-601 hsa-mir-607 hsa-mir-6070 hsa-mir-6075 hsa-mir-6079 hsa-mir-608 hsa-mir-6081 hsa-mir-6084 hsa-mir-609
hsa-mir-611 hsa-mir-612 hsa-mir-6124 hsa-mir-6125 hsa-mir-613 hsa-mir-6132 hsa-mir-6133 hsa-mir-614 hsa-mir-615 hsa-mir-616 hsa-mir-6165 hsa-mir-619 hsa-mir-620 hsa-mir-621 hsa-mir-623 hsa-mir-624 hsa-mir-625 hsa-mir-626 hsa-mir-627 hsa-mir-628 hsa-mir-629 hsa-mir-630 hsa-mir-632 hsa-mir-634 hsa-mir-635
hsa-mir-636 hsa-mir-637 hsa-mir-638 hsa-mir-640 hsa-mir-641 hsa-mir-642a hsa-mir-643 hsa-mir-644a hsa-mir-646 hsa-mir-647 hsa-mir-648 hsa-mir-650 hsa-mir-6500 hsa-mir-6501 hsa-mir-6502 hsa-mir-6504 hsa-mir-6505 hsa-mir-6506 hsa-mir-6508 hsa-mir-6509 hsa-mir-6511a-1 hsa-mir-6511b-1 hsa-mir-6511b-2 hsa-mir-6512 hsa-mir-6513
hsa-mir-6514 hsa-mir-6515 hsa-mir-6516 hsa-mir-652 hsa-mir-658 hsa-mir-659 hsa-mir-660 hsa-mir-664a hsa-mir-664b hsa-mir-671 hsa-mir-6717 hsa-mir-6719 hsa-mir-6721 hsa-mir-6726 hsa-mir-6727 hsa-mir-6728 hsa-mir-6729 hsa-mir-6731 hsa-mir-6732 hsa-mir-6733 hsa-mir-6734 hsa-mir-6735 hsa-mir-6736 hsa-mir-6737 hsa-mir-6738
hsa-mir-6739 hsa-mir-6740 hsa-mir-6741 hsa-mir-6742 hsa-mir-6743 hsa-mir-6745 hsa-mir-6746 hsa-mir-6747 hsa-mir-6748 hsa-mir-6749 hsa-mir-6750 hsa-mir-6751 hsa-mir-6752 hsa-mir-6753 hsa-mir-6754 hsa-mir-6755 hsa-mir-6756 hsa-mir-6758 hsa-mir-6759 hsa-mir-6761 hsa-mir-6762 hsa-mir-6763 hsa-mir-6764 hsa-mir-6766 hsa-mir-6767
hsa-mir-6768 hsa-mir-6769a hsa-mir-6769b hsa-mir-6770-1 hsa-mir-6770-3 hsa-mir-6771 hsa-mir-6772 hsa-mir-6773 hsa-mir-6774 hsa-mir-6775 hsa-mir-6776 hsa-mir-6777 hsa-mir-6778 hsa-mir-6779 hsa-mir-6780a hsa-mir-6780b hsa-mir-6781 hsa-mir-6783 hsa-mir-6784 hsa-mir-6785 hsa-mir-6786 hsa-mir-6787 hsa-mir-6789 hsa-mir-6790 hsa-mir-6791
hsa-mir-6792 hsa-mir-6793 hsa-mir-6796 hsa-mir-6797 hsa-mir-6798 hsa-mir-6799 hsa-mir-6800 hsa-mir-6801 hsa-mir-6802 hsa-mir-6803 hsa-mir-6804 hsa-mir-6805 hsa-mir-6806 hsa-mir-6807 hsa-mir-6808 hsa-mir-6809 hsa-mir-6810 hsa-mir-6811 hsa-mir-6812 hsa-mir-6813 hsa-mir-6814 hsa-mir-6815 hsa-mir-6816 hsa-mir-6817 hsa-mir-6818
hsa-mir-6819 hsa-mir-6820 hsa-mir-6821 hsa-mir-6822 hsa-mir-6823 hsa-mir-6824 hsa-mir-6825 hsa-mir-6826 hsa-mir-6827 hsa-mir-6829 hsa-mir-6830 hsa-mir-6831 hsa-mir-6832 hsa-mir-6833 hsa-mir-6834 hsa-mir-6835 hsa-mir-6836 hsa-mir-6837 hsa-mir-6838 hsa-mir-6839 hsa-mir-6840 hsa-mir-6842 hsa-mir-6843 hsa-mir-6844 hsa-mir-6845
hsa-mir-6846 hsa-mir-6847 hsa-mir-6848 hsa-mir-6849 hsa-mir-6850 hsa-mir-6851 hsa-mir-6852 hsa-mir-6853 hsa-mir-6854 hsa-mir-6855 hsa-mir-6856 hsa-mir-6857 hsa-mir-6858 hsa-mir-6859-1 hsa-mir-6859-3 hsa-mir-6860 hsa-mir-6861 hsa-mir-6862-1 hsa-mir-6862-2 hsa-mir-6864 hsa-mir-6865 hsa-mir-6866 hsa-mir-6867 hsa-mir-6868 hsa-mir-6869
hsa-mir-6870 hsa-mir-6871 hsa-mir-6872 hsa-mir-6873 hsa-mir-6874 hsa-mir-6875 hsa-mir-6876 hsa-mir-6877 hsa-mir-6878 hsa-mir-6879 hsa-mir-6881 hsa-mir-6882 hsa-mir-6883 hsa-mir-6884 hsa-mir-6885 hsa-mir-6886 hsa-mir-6887 hsa-mir-6888 hsa-mir-6889 hsa-mir-6890 hsa-mir-6891 hsa-mir-6892 hsa-mir-6893 hsa-mir-6894 hsa-mir-6895
hsa-mir-7-1 hsa-mir-7106 hsa-mir-7107 hsa-mir-7108 hsa-mir-7109 hsa-mir-711 hsa-mir-7110 hsa-mir-7111 hsa-mir-7113 hsa-mir-7114 hsa-mir-7150 hsa-mir-7161 hsa-mir-744 hsa-mir-760 hsa-mir-761 hsa-mir-762 hsa-mir-7641-2 hsa-mir-765 hsa-mir-766 hsa-mir-769 hsa-mir-7703 hsa-mir-7705 hsa-mir-7706 hsa-mir-7843 hsa-mir-7844
hsa-mir-7847 hsa-mir-7851 hsa-mir-7854 hsa-mir-7855 hsa-mir-7856 hsa-mir-7974 hsa-mir-7976 hsa-mir-8055 hsa-mir-8057 hsa-mir-8058 hsa-mir-8063 hsa-mir-8064 hsa-mir-8066 hsa-mir-8072 hsa-mir-8073 hsa-mir-8075 hsa-mir-8077 hsa-mir-8082 hsa-mir-8085 hsa-mir-8086 hsa-mir-877 hsa-mir-887 hsa-mir-9-3 hsa-mir-922 hsa-mir-924
hsa-mir-92a-1 hsa-mir-92b hsa-mir-93 hsa-mir-933 hsa-mir-937 hsa-mir-939 hsa-mir-940 hsa-mir-941-1 hsa-mir-941-2 hsa-mir-941-3 hsa-mir-941-4 hsa-mir-941-5 hsa-mir-942 hsa-mir-943 hsa-mir-95 hsa-mir-96 hsa-mir-98 hsa-mir-99a
